positive regulation of NAD(P)H oxidase activity (GO:0033864)
Rattus norvegicus, miEAA, GO Annotations indirect mature

microRNAs (1):
- rno-miR-30e-5p
